microRNA set: GO0048167 regulation of synaptic plasticity
Species: Rattus norvegicus
Database: miEAA, miRWalk GO mature

microRNAs (8):
- rno-let-7d-5p
- rno-miR-124-3p
- rno-miR-132-3p
- rno-miR-134-5p
- rno-miR-150-5p
- rno-miR-290
- rno-miR-342-3p
- rno-miR-376b-5p
